# detection of mechanical stimulus involved in sensory perception of pain (GO:0050966)

Organism: Homo sapiens
Source: miEAA, GO Annotations indirect mature

microRNAs (20):
hsa-miR-3127-3p, hsa-miR-335-5p, hsa-miR-3613-3p, hsa-miR-4263, hsa-miR-4509, hsa-miR-4668-3p, hsa-miR-4744, hsa-miR-4783-5p, hsa-miR-4799-5p, hsa-miR-518b, hsa-miR-548c-3p, hsa-miR-548u, hsa-miR-574-5p, hsa-miR-576-5p, hsa-miR-6749-3p, hsa-miR-6756-3p, hsa-miR-6867-5p, hsa-miR-7161-5p, hsa-miR-93-3p, hsa-miR-933
